PD181514
Homo sapiens, Probes & Drugs

Targets (16):
- GABRA1 (gamma-aminobutyric acid type A receptor subunit alpha1): biochemical pActivity 8.24
- GABRA2 (gamma-aminobutyric acid type A receptor subunit alpha2): biochemical pActivity 8.24
- GABRA3 (gamma-aminobutyric acid type A receptor subunit alpha3): biochemical pActivity 8.24
- GABRA4 (gamma-aminobutyric acid type A receptor subunit alpha4): biochemical pActivity 8.24
- GABRA5 (gamma-aminobutyric acid type A receptor subunit alpha5): biochemical pActivity 8.24
- GABRA6 (gamma-aminobutyric acid type A receptor subunit alpha6): biochemical pActivity 8.24
- GABRB1 (gamma-aminobutyric acid type A receptor subunit beta1): biochemical pActivity 8.24
- GABRB2 (gamma-aminobutyric acid type A receptor subunit beta2): biochemical pActivity 8.24
- GABRB3 (gamma-aminobutyric acid type A receptor subunit beta3): biochemical pActivity 8.24
- GABRD (gamma-aminobutyric acid type A receptor subunit delta): biochemical pActivity 8.24
- GABRE (gamma-aminobutyric acid type A receptor subunit epsilon): biochemical pActivity 8.24
- GABRG1 (gamma-aminobutyric acid type A receptor subunit gamma1): biochemical pActivity 8.24
- GABRG2 (gamma-aminobutyric acid type A receptor subunit gamma2): biochemical pActivity 8.24
- GABRG3 (gamma-aminobutyric acid type A receptor subunit gamma3): biochemical pActivity 8.24
- GABRP (gamma-aminobutyric acid type A receptor subunit pi): biochemical pActivity 8.24
- GABRQ (gamma-aminobutyric acid type A receptor subunit theta): biochemical pActivity 8.24
